positive regulation of astrocyte differentiation
Canis lupus familiaris, Gene Ontology annotations

Any process that activates or increases the frequency, rate or extent of astrocyte differentiation.

Identifier: GO:0048711
Synonyms: up regulation of astrocyte differentiation; up-regulation of astrocyte differentiation; upregulation of astrocyte differentiation
Parent terms: is a positive regulation of glial cell differentiation; is a regulation of astrocyte differentiation
Regulates: positively regulates astrocyte differentiation
Aspect: biological process
Evidence codes: IEA electronic annotation

Genes annotated directly (1):
- NOTCH1 (notch receptor 1): involved in, IEA
